Organism: Caenorhabditis elegans
Source: WormBase phenotype annotations
Further genes annotated only to more specific terms: 318

Genes whose perturbation gives this phenotype (3):
- lim-4 (LIM/homeobox protein lim-4): (allele) WBPaper00061464
- odr-3 (Guanine nucleotide-binding protein alpha-17 subunit): (allele) WBPaper00061464
- sta-2 (Signal transducer and activator of transcription b): (allele) WBPaper00053771

Phenotype: antimicrobial gene expression reduced
Animals exhibit a decrease in the expression of one or more known, endogenous, antimicrobial genes, compared to controls.
Identifier: WBPhenotype:0002621
Parent terms: is a antimicrobial gene expression variant
Child terms with annotated genes: no induction of antimicrobial peptide expression after infection (319); no induction of antimicrobial peptide expression after injury (1)
